# Hnf1a (HNF1 homeobox A) (part 1 of 4)

Organism: Mus musculus
Source: TFLink, small- and large-scale evidence

Targets (13632):
Ero1a, Nfrkb, Mapre3, Cenpw, Dnm1l, Lama5, Fmnl3, Osgep, Tln1, Irx4, Rgs7, Batf3, Gpatch2, Lrrc75b, Cdc25c, Grin3b, Rpf2, Rgcc, Saxo1, Gabrb1, Slc6a15, Isl2, Tubgcp5, Kcmf1, Kndc1,
Csf2ra, Sh3tc1, Itga10, Smox, Cyp46a1, Srpx, Smim8, Ppp2r5d, Pde12, Hrc, Zfp658, Adm, Gm17455, Atp6v0c, Fbxo6, Zfhx3, Carf, Plekhh2, Prrg1, Tpm1, Mdfic2, Ablim1, Tspoap1, Septin2, Gmppb,
Zfp622, Bmper, Icos, Ngp, Wrap73, Ggt1, Tal2, Uba2, Mocos, Myg1, Nrg3, Mrps34, Nudcd3, BC106179, Dpep2, Ptpn7, Hsd11b1, Med8, Zwilch, Krtap6-2, Fam162b, Fry, Rmdn3, Gm20537, Vsnl1,
Lrmda, Safb, Map3k1, Yes1, Pole4, Atp12a, Sumo2, Mtpn, Hhex, Pigt, Col18a1, Hnrnpl, Slc40a1, Ttc9c, Necab3, Tbc1d24, Phka2, Cpeb2, Dph3, Or9s13, Gm20390, Usp33, Dgcr2, Smc3, Apod,
Cox17, Chd3, Ascl1, Snx5, Rnf11, Cul1, Ovol2, Aebp2, Thsd7a, Csmd2, Eps8, Dis3l, Slc25a11, Hsp90b1, Ptprf, Slc25a26, Ca4, Nol4l, Flrt2, Brox, Atp11b, Tmie, Cwf19l1, Ube2b, H2bc4,
Camkk1, L1cam, Adamts5, Sh3glb2, Amot, Dap, Ltk, Ahctf1, Psmc6, Trim2, Nutf2, Cldn12, Ccdc171, Chd6, Gstcd, Nectin3, Slc35d1, Dusp14, Alad, Rpl21, Ppfibp2, Dyrk1a, Rcn3, Htr1d, Dmxl2,
Pten, Pura, Tmem167b, Glrx3, Cept1, Myh14, Prkcz, Aldoart1, Miip, Kbtbd6, Sil1, Zfp68, As3mt, 9430097D07Rik, Psmc5, Phf3, Gbp5, Nsa2, Crnkl1, Atp1b1, Gbx2, Strc, Fer1l4, Golga2, Zbtb7c,
Gpr180, Polr1f, Tcea3, Krtap3-2, Pimreg, Lyrm1, Tmem198b, Acad12, Brme1, Cntn4, Wdr83, Saxo2, Tmem41a, Ercc5, Ube2d2a, Tgfb2, Sox12, Paxx, Or2t45, Mrpl14, Pard3b, Arrdc1, Txnl4a, Abhd14b, Rai1,
Map1lc3b, Pkhd1, Tmeff2, Synpo2l, Xxylt1, Pot1a, Igfbp4, Mfsd2b, Rbpms, Rere, Hhipl2, Tra2a, Cnot2, Cplx1, Unc5b, Gyg1, Alms1, Gm6658, Tdrd3, Tmem204, Ano3, Rffl, Pcolce, Fbxo24, Tcf23,
Cfap263, Slc11a2, Asf1b, Tmem247, Spef1l, Dhx30, Ube2a, A4galt, Col27a1, Slc39a5, Srd5a3, Cars1, Urah, Zfp879, Abhd13, Reep3, Banf1, Ptp4a2, Galnt9, Pnpla8, Tbk1, Apbb1ip, Nans, Hmg20a, Zfp420,
Gpr83, Smim29, Brip1, Hmcn1, Cfap20, Epha3, Lman2, Tmprss13, Eif3k, Cd37, Rad51, Setdb2, Utp23, Ttll3, Ezh1, Golim4, Ssbp1, Vcan, Ckap2l, Casq2, Rnmt, Manea, St8sia1, Igdcc3, Rnf138rt1,
Cldnd1, Cacna2d2, Wtip, Paip1, Trpc4, Lmo2, Vps26b, Ccdc32, Armc2, Mrpl47, Cfl2, Rasd1, Atxn3, Fam107b, Brix1, Stk3, Tex13c2, Dync1li2, Kdm1b, Cbx6, Syce1, Runx1t1, Pou3f4, Gnpda1, Tdh,
Tceal7, Arfgap2, Dlg1, Uqcrh, Slc22a8, Tmem266, Uqcr11, H2ac12, Akr1b10, Rps5, Chd1l, Stx11, Ppp1r27, Arhgef25, Tacc3, Lck, Bnipl, Ankrd46, Tha1, Ttc13, Qtman, Krtcap3, Sapcd1, Espnl, Guca2b,
Zfp977, Rbp7, Acvr1b, Stard3nl, Gabarap, Ddt, Gng8, Grhl1, Adad1, Irak3, Megf9, Klf11, Cfb, Sptan1, Abhd2, Gnao1, Cngb1, Slc6a9, 4933428G20Rik, Aqp3, Sncg, Ppp3cb, Fras1, Dnajc2, Smarcd3,
Def6, Rasgef1c, Krit1, Cep19, Cc2d1a, B3gnt5, Fcgrt, Lsm11, App, Ccnt2, Ldlrad4, Kcnj6, Ctnnbl1, Siglec5, Opalin, Qsox1, Map2, Kctd1, Nup93, Mif4gd, Zfp41, Marcksl1, Ptger1, Rorb, Cimip5,
Gm20422, Polm, Gm37988, Phlpp1, Dach2, Zfp804a, Prss30, Pctp, Gdpgp1, Spaca1, Stx8, Slc49a4, Dpp6, Elfn2, Tbx3, Pros1, Ddx23, Rhbdl2, Npm3, Prr22, Gpalpp1, Wdr77, Fam220a, Tnfaip8, Ehmt1,
Cyp2s1, Sesn1, Ptpn22, Glis2, R3hdm1, Acadm, Krtap10-34, Azi2, Hook1, Iars1, Nfe2l2, Srsf5, She, Cimap1c, Gmeb1, Ntrk2, Mustn1, Col23a1, Padi2, Dennd5a, Syndig1, Nrbp2, Ndufb7, Mmgt2, Zfp1,
Slc25a29, Lrrc74b, Amz2, Pygm, Fmn2, Rnasek, Pld5, Rnf4, Krtdap, Rlim, Tmem44, Hspa12b, Prkaa2, Nkpd1, Rps10, Cul3, Tcf25, Elovl1, Slc30a6, Gbp9, Hdac4, Aqp5, Ufsp1, Zdhhc13, Bet1,
Ptgr3, Dexi, Dgat2, Zfp119a, Prr3, Rad54l2, Cpm, Asb7, Xlr5a, Slc5a5, Zfp532, Ykt6, Vps13b, Zfpm2, Map2k5, Ccdc170, Gm1123, Tmem185b, Popdc2, Micu2, Agrp, Rapgef4, 4930556J24Rik, Krt31, Grin2a,
Agtpbp1, Syt16, Lgals7, Arpc1a, Fam78a, Slc6a16, Cers1, Dazap2, Nfic, Tsg101, Ptges3, Mccc2, Csde1, Klhl12, Spock1, Asb8, Trim9, D930020B18Rik, Dpy19l3, Napg, Clpsl2, Pear1, Rims2, Rnf135, Taok2,
Aif1, Cdkn2b, Lat, Snx12, Traf7, Irgm1, Ptger4, Dok6, Adamts8, Tmem234, Etv5, Gucy1a1, Zfp395, Tmem74b, Ceacam19, Hoxa3, 5730522E02Rik, Gm11627, Chmp5, Ascc2, Nup54, Atpaf2, Gne, Ropn1, Rbmx,
Tmem245, Ptp4a3, Commd1, Ckap5, Areg, Gucy1a2, Rbpms2, Neurl3, Atp8b5, Adamtsl1, Tmcc2, Gfpt1, Oxld1, Zp1, Cry2, Alox8, Rab21, Hoxd13, Atp6v0a1, Cfap69, Wrn, Pdgfa, Stk10, Zfp574, Phf19,
Slc41a2, Spag6, Tac4, Ccdc134, Nprl2, Mettl22, Smg7, Dync1li1, Pbx3, Med11, Dnajc17, Ocrl, Fastkd3, Pafah1b1, 5730596B20Rik, Tgm1, Ston1, Tgm2, Ccdc124, Shisa5, Ankrd9, Snrnp35, Sncaip, Sapcd2, Arhgef9,
Trim58, Nmnat1, Ppcdc, Cluh, Spdef, Adm2, Tipin, Taf4, Mtnr1b, Gm10718, 4933414I15Rik, Mmd2, Gamt, Prxl2a, Gata3os, Ppip5k2, Pbld1, Nudt14, Scn10a, Tmub2, Dctn3, Tstd1, Lrp5, Elk3, Msx3,
Dagla, Tbc1d13, Krt84, BC016579, Cntn1, D5Ertd579e, Il31, Zfp287, Poldip2, Tenm1, Acbd6, Dock3, Rab26, Zfp697, Rtn4rl2, Ttn, Acot13, Vps26a, Bptf, Polr3f, Rap1b, Tiam2, Mipol1, Ankrd13c, Pcdh8,
Srl, Nudt2, Slc35a5, Dctn2, Gm128, Wnt11, Hoxb3, Kcnq5, Tsku, Syt14, Tmem38a, Nhlrc4, Ism1, Commd2, Slk, Saxo6, Hdhd3, Tmco6, Matr3, Bend4, Sgcd, Kif24, Piwil4, Nqo2, Gm10720,
Maml1, Plcb3, Tmem198, Sec61a1, Strip2, Gm37240, Cux2, Atad1, S100a3, Pik3r1, Krtap12-21, Svbp, Heatr5a, Zfyve27, Mydgf, Foxf2, Sorcs3, Cstf3, Rap1gap2, Srsf6, Ets1, Tnfrsf9, Dram2, Pigs, Nasp,
Zscan22, Tepsin, Zfp65, Grid2, Cntln, Sphkap, Krt27, Tldc2, Dicer1, Ccdc188, Lamb1, Zfp865, Acot12, Camk2d, Pdcd1, Rufy1, Chst11, Col11a2, Tent5d, Mrto4, Abhd17a, Fcer1g, Snx8, Adss2, Lgalsl,
Kif3c, H1f10, Cfap20dc, Fbxo42, Tbl1xr1, Six1, Ajm1, Tmod1, Casq1, Tcf3, Zfp408, Chrna9, Vipr2, Kank4, Bmpr1b, Faap100, Fcna, Brat1, Kdm5c, Pla2g1b, Pik3c2a, Col1a2, Thy1, Nemp2, Eno3,
Cbl, Nr1h2, Espl1, Ddit4, Scgb3a1, Efcc1, Iftap, Psmd8, Atxn10, Scpep1, B3galt6, Ganab, Zfp93, Syvn1, Cckar, Asb2, Gpc4, Arih1, Pigw, D430041D05Rik, Tapt1, Srp19, Ccdc159, Mogat2, Zdhhc8,
Ubald1, Drc5, Krtap20-2, Tlnrd1, Crybb1, Gtpbp4, Lama2, Mphosph9, Mybpc2, Pip4k2a, Cab39, Wnt5b, Mre11a, Rab25, Cenpi, Lyrm4, Bglap2, Kcnk10, C1qtnf5, Lhcgr, Ggcx, Tmem183a, Tmem141, Irf4, Tm2d1,
Hddc3, Eaf2, Ranbp3, Mapk8, Tomm22, Prss41, Pnpo, Hacd3, Dot1l, Hes7, Sparc, Tomm6, Lrba, Rbm12, Tex52, Irx6, Wdr89, Psmd13, Bbs10, Miox, Ppp1cc, Ifnar1, Extl3, Slc30a2, Bbs5,
Slc45a3, 4930404H24Rik, Wipf1, Ipo5, Plod3, Ppan, Farp1, Lrfn4, Polr3d, Slc46a1, Cav3, Ciao2b, Rfx8, Xrcc6, Jph1, Cldn11, Or5d37, Setx, 1700001O22Rik, Igf1r, Slc10a3, Rftn1, Gxylt1, Naa25, Cyp7b1,
Col9a2, Akap13, Rmp64, Erich2, Fuz, Ddn, Tbce, 4933430I17Rik, Calcoco1, Ppp1r3e, Ntn3, Dcp2, Lrriq4, Ddx54, Wdpcp, Ccdc160, Hoxb4, Fyb2, Sptlc2, Tut1, Tulp1, Samm50, Tssk6, Hoxa1, Serinc3,
Parp9, Cdc20, Rab6a, Ankef1, Plxna4, Ppil6, H2bc1, Grk1, Sec11a, Cobl, Smyd5, Add3, Astl, Spin4, Pitpna, Oxct1, Il17rb, Steap3, Ucp2, Gm5148, Gins3, Tagln2, Fis1, Cited2, Dcakd,
1700113H08Rik, Plpp6, Tmem237, Gm28042, Gtf2a1l, Ddr1, Myd88, Clvs2, Aph1c, Fam236f, S1pr1, Kat5, Gpm6b, Pnpla1, Papolg, Cep20, Tgfb3, Nrk, Ank, Rnf152, 5730507C01Rik, Ppif, Mad2l2, Emc9, Ndufs1,
Rrp7a, Slc24a4, Rasa2, Ndufa10, Tomm40, Socs3, Washc5, Nox1, Dnd1, Prr14, Cct8, Syncrip, Tsnaxip1, Dcp1a, Trbv12-1, Cd2ap, Cdk19, Zap70, Asphd1, Gm28374, Exosc4, Pias2, Grin2b, Sgsm1, Epc2,
Ldb2, Babam2, Rnf222, Naa50, Atp5pf, Herc2, Glrb, Foxo1, Rab3gap1, Nt5dc1, Nkap, E130114P18Rik, Gpr68, Commd10, Hcrtr2, Rtl1, Calr3, Crim1, P2rx6, Wdr82, Gmcl1, Ppp3r1, Mcph1, Gbp8, Nfkb1,
Scn5a, Pom121l2, Omp, Setd5, Slc2a4, Kifc5b, Ramp3, Zfp668, Sar1a, Gm5447, Pex10, Plk2, Pja1, Adgrl1, Rpl27, Pfkfb2, Ect2l, Ncbp1, Prkar2a, Mmp24, Iqcc, Tzmp1, Plin4, Parp12, Ints7,
Fdx1, Slc31a1, Adap1, Sanbr, Ubash3a, Whr1, Zfp346, Fgf9, Tfip11, Spata32, Rbm26, Spryd7, Fyco1, Wnt2, Galnt4, Arid5a, Ndufaf3, Zfp936, Dnajb2, Htr5a, Myadm, Cep57l1, Dsc3, Auh, Gm9837,
Cacnb4, Mtrr, Git2, 2610318N02Rik, Ppp4r1, Mak16, Ggnbp1, Trhde, Ccnl2, Prkcsh, Dusp22, Mgst3, Gpr3, Pgbd5, Synj2, Plec, Ints6, Ccdc158, Polr2c, Acvr2b, Casc3, Trappc2l, Mrpl52, Rpl23a, Nsun2,
Abcg8, Calm2, Ctxn1, Fbxl4, Lars2, Ifrd2, Ngdn, Dhrs11, Lhx5, Eea1, Srebf1, Dscaml1, Crispld2, Dnajb3, Slc17a6, Itgbl1, Dnai3, Zbtb46, Znfx1, Gpr155, Cdip1, F2rl3, E2f4, Jak1, Tnfrsf25,
Syt10, Zfp740, Ccr4, Tanc1, Prdm15, Htr1b, Rab5a, Iqck, Ddost, Ephb2, Vmp1, Atp5pb, Heatr5b, Cdkal1, Pdia5, Yae1d1, Plekha7, Foxd2, Elovl2, Fndc5, Fech, Mindy2, Qrfprl, H3-3a, Rpl38,
Npy4r, Pdzk1ip1, Mier2, Exosc2, Il17d, Spata22, S100a10, Kmt5a, Tbcel, Prss23, Lrig2, Klc3, Pde3a, Commd8, Gzmm, Prn, Vav1, Fam117a, Esrrb, Map7d1, Cttnbp2, Vangl2, Gnai1, Ttf2, Rbm20,
Fbxl5, Rps6, Etfrf1, Lnx1, Mia2, Spats2l, Tspan3, Mki67, Kirrel1, Rpl3, Myef2, Zbtb4, Ccnb1, Igfbp2, Rcsd1, Bloc1s4, Camsap2, Ano2, Sohlh2, Slc16a5, Dtwd1, Pkm, Ltbp1, Asprv1, Srrm1,
Ccnq, H2-DMa, Gprasp3, Pithd1, Cnp, Clec4g, Jpt1, Cdca4, Ppp2r2c, Psmd12, Cdc14b, Jun, Adipor1, Snu13, Msl3, Prkra, Zfp57, Stard4, Kctd17, Spred3, Slc4a5, Stimate, Phf6, Csf1r, Dock2,
Vezf1, Pum3, Scg3, Chchd2, Slc25a47, Erlin1, Cibar1, Mcm10, Ctnnbip1, Rnf216, Eef1a2, E4f1, Mrps25, Wdr7, Lrrd1, Mkx, Frrs1l, Clstn1, Fstl1, Tmx2, Slpi, Ncoa4, Kcnj11, Cilp2, P4ha1,
Zfp959, Tssk2, Grk5, Spef1, Map7, Septin7, Fundc1, Senp8, Ttc41, Apob, Wdr91, Alyref, Lin9, Sytl3, Zfp141, Golga1, Epas1, Gemin8, Tef, Cd55b, Enpp2, Rbmxl1, Soat1, Srr, Zfp109,
Ppia, Gstz1, Rufy4, Slc38a8, Gm15217, Tuba8, Lipg, Rbm7, Wdr3, Arhgap18, Aspa, Spred2, Nit1, Ccdc136, Dcun1d5, Cox18, Ahcyl1, Meiosin, Prmt7, Proser3, Erlin2, Pasd1, Sde2, Cryba2, Atp1a1,
Fbxl2, Zfp932, Rbbp6, Plcd3, Gatm, Man2a2, D17H6S53E, Tmem222, Ext2, Tmem47, Dido1, Tbc1d10a, Mical3, Pou4f2, Yif1a, Fibp, Dus4l, Npc2, Clba1, Plekhf2, Mgst1, Atp6v1d, Nup35, Traf2, Ttc9,
Tmem218, Ccl26, Dnajb12, Cul7, Tbx2, Dmrtc2, Osbpl10, Stom, Vps35, Raver1, Isoc1, Ccnh, Ano4, Aox3, Nif3l1, H2bc18, Cabp1, Csnk1g1, Galnt15, Pstpip2, Htr3b, Paxip1, Prdx6, Prom2, Clp1,
Slc25a21, Cenpb, Dynlt5, Rrad, Tnfrsf8, Ppid, Cog6, Zfp551, Gns, Ano7, Qrfp, Nod1, Gm17535, Il17re, Smad1, Prkce, Vps36, Abhd4, Slc2a7, Or4d2, Slit3, Fancc, Ptprj, Hoxd3, Hmgn5,
Nrep, Zbtb7a, Zc3h13, Snrnp40, Lrch4, Uncx, Pax5, Atp5mk, Glrx5, Uspl1, Nrsn1, Phf14, Abi3, Vps13a, B630019K06Rik, Itfg2, Sfswap, Ticrr, Nol4, Pbx1, Carinh, Itga9, Sf3b1, Padi1, Eif4a2,
Map2k4, Xtbd1, Ndufv3, Smarca1, Mrpl37, Vps37a, Ost4, Ubtd1, Vps33a, Camsap3, Ak1, Hmga1, Tnfaip8l3, Baiap2l1, Zrsr2, Cyth3, Stra6l, Morc1, Uri1, Nudt8, Fgd3, Plppr4, Trim6, Arpc1b, Rpia,
Snx7, Ern1, Cd72, Cdc42se2, Grap2, Tmem200b, Bnip2, Krt42, Ptrhd1, Rpusd2, B4galt1, Dlgap3, Dram1, Wnk4, Arhgef40, Il6ra, Itgb1, Epb41l1, Pde4b, Ly6g6e, Pglyrp2, Rint1, Anxa5, Mrpl53, Cbs,
Mff, Fhip2b, Slc7a2, Grip1, Klhl36, Ntf3, Inpp5b, Rest, Sik2, Lmtk3, Atosb, Smg8, Btbd2, Slc34a2, Tbc1d19, Fbxo22, Gpr162, Aaas, Lipo3, Il7r, Ppp1r8, Ttll6, Abcb4, Lrfn5, Sptlc1,
Depp1, Msi2, Dcc, Sp7, Nfx1, Ranbp9, Wdr18, Atf5, Aimp2, Rps25, Nipsnap2, Tspo2, Osbpl6, Alx3, Gskip, Ttll7, Nfkbie, Tmem91, Fam110c, Mettl3, Bpifb2, Cep55, Hmmr, Mzt2, Gpsm3,
Kdm5a, Pfdn6, Tectb, Mrpl21, Mrps17, Dnah17, Nek2, Obp2a, Tmem63b, Crbn, Cxcl14, Pomk, Rasef, Kcnmb4, Lig4, Smc6, Mrps18c, Opn3, Calhm3, Nalf2, Pla2g15, Parp6, Tnrc18, Ca12, Nagpa,
Cox11, Aptx, Crybg2, Ppef2, Tnnt1, Eya1, Neto1, Cfap45, Cfap410, Cnot4, Stab2, Wfdc6a, Gykl1, Capn9, Med13l, Ncoa7, Dync2li1, Arhgef10l, Lratd1, Slc35d3, Dph6, Cand2, Fmo5, Axin1, Trmt2a,
Uggt2, Serpinb6c, Mmrn2, Rab33b, Trpv2, Tmem125, Pla2g5, Ogfod3, Gm42957, Pim3, Usp3, Ap2b1, Chadl, Ccnyl1, Rpl7a, Cdh3, Apoc1, Ildr2, Galp, Tk1, Trav12-1, Epm2aip1, Rnf212, Eif5b, Hoxb7,
Nxpe3, Trappc13, Lhx3, Gng13, Plcl1, Eml2, Slc5a3, Rnf225, Rnf149, Cdk4, Tiparp, Afap1l2, Kctd7, Btc, Ints9, Kdm2b, Nhlrc3, Ntf5, Anpep, F2rl1, Axdnd1, Naa11, Spag17, Gas2, Rfng,
Arhgef5, Tmem271rt, Aip, Dmkn, Zfyve16, Zfp59, Lrat, Usp22, Mad1l1, Pik3ap1, Wscd2, Exosc8, Adcy8, Kmt2d, Cyp26b1, Sbk1, Bclaf1, A930033H14Rik, Gm10521, Nolc1, Pcnx3, Rsph1, Ankle1, Gpr4, Slc22a21,
Emid1, Pop7, Rplp1, Usp36, Trex1, Gpatch11, Mro, Asph, H2-T10, Smyd3, Las1l, Pbk, Nog, Ntn5, Nudt6, Cyren, Mrpl45, Yars2, Slc6a4, Extl1, Rpl9, Secisbp2, Zfp617, Zhx2, Sh3bp5l,
Tgm5, Zfp689, Dclk2, Slc25a22, Traip, Glod4, Nell1, Mlph, Kctd2, Dpysl3, Plpp7, Mctp1, Atrip, Ptk7, Tigit, Top1, Adgrf3, Dcaf12, Pheta2, Prkrip1, Sik1, Ube2e3, Psmd11, Tenm3, Churc1,
Gjb5, Mtcp1, Gpr63, Layn, Zfp277, Zfp438, Mcur1, Mdm2, Sv2a, Mn1, Ttc3, Plppr3, Smarcb1, Tnip1, Casp8ap2, Kdm3a, Otud5, Vars2, Agpat5, Hand1, Lipt2, Zfp593, Aqr, Tti1, Gpn2,
Chmp2b, Lrrc1, Fbxl6, Zfp646, Niban3, Tacc1, Mastl, Trrap, Abhd12b, Acaa1a, Cdpf1, Chd4, Aasdh, Lalba, Ddias, Plag1, Nars1, Dpep3, Lbp, Tulp4, Sat1, Nomo1, Zfp738, Myh10, Paqr3,
Fgfr4, Rab36, Klhl29, Zfp866, Rai14, Akap17b, Klhl25, Dmap1, Lipe, Abl1, Etv1, Hmga2, Dtl, Smagp, Tamm41, Agfg2, Fgfr2, Itga3, Nipsnap3a, Slc36a2, Sco2, Meis1, Zdhhc5, Serpini1, Nphs1,
Uros, Dnaja1, Colgalt1, Auts2, Sash1, Nsmce1, Arhgap10, Mpzl3, Trim24, Ap1s2, Pdlim2, Abce1, Oma1, Kcnh7, Ncald, Palld, Ift88, Ankrd60, Rdh5, Lnx2, Cmpk1, Ap3b1, Gm3667, Gm10699, Recql4,
Fhl1, Grp, Abcb6, Morn3, Zfp945, Pelp1, Anapc4, Sel1l2, Zfp788, Krt9, Trpv4, Ttc9b, Tmem37, B930094E09Rik, Usp21, Sbno1, Atf6, Slf2, Serp2, Idi1, Brf2, Tmt1a, Dnajb1, Acad10, Baz1a,
Trmt1, Spx, Acaa2, Ppp1r14b, Usf1, Ubr4, Depdc5, Ino80, Lgals12, Chst8, Dync1i1, Adcy5, Etnppl, Slc60a1, Milr1, Dmrt1, Psme1, Gem, Spout1, Dffa, Inka2, Zfp60, Pcgf2, Wasf1, Cibar2,
Kansl3, Lgi3, Fam8a1, Meikin, Rnaseh2b, Gpsm1, Srsf9, Gm4779, Tbp, Zfp282, Akt1s1, Sh2d2a, Mtrf1l, Zranb2, Amph, Tnfrsf12a, Gtf2f2, Fem1a, 2810408A11Rik, Kiaa0895, Gm973, Diaph3, Slc16a3, Rassf8, 4930524J08Rik,
Tbck, Hddc2, Mab21l1, Igfn1, Gm20708, Unc119, Ccdc162, Pvalb, Aldh16a1, St3gal4, Bhlha15, Twf1, Smim45, Stard13, Ribc2, Ppp1r21, Apba2, Rasgrf1, Acbd5, Stc2, Actr2, Pdss1, Foxred1, Ano5, Cimap1d,
Hs6st3, Zbtb33, Sh3pxd2a, Plekha2, Cactin, Pigyl, Oxnad1, Ackr5, Mims2, Kcnd1, Arpc2, Spag7, Gimap7, Gm10961, Ctdspl, Mrrf, Mvk, B3gnt2, Lama3, Rictor, Rims3, Pcx, Pank1, Hira, Rbm38,
Mrpl3, Gm10803, Gm43738, Abhd16b, Bmi1, Ctnnd1, Yy1, Zfp217, Tbc1d7, Cep350, Mindy1, Ssh2, Hr, G0s2, Thsd1, Tmem190, Cox7c, Wdr26, Rubcn, Mdm4, Gfra1, Efl1, Ly6d, Hspa12a, Hes1,
Ca7, Kcnq3, Src, Folh1, Tec, Ak7, Nol8, Metrnl, Sct, Cntnap1, Hus1, Maged1, Dut, Lsm3, Fxyd5, Pabpc1l, Swsap1, Sarm1, Fkrp, Mrpl42, Socs5, Kcng2, Gls, Akap8, Tpt1,
Rnpep, Trpm8, Odf2, Tnfrsf11b, Ptgs2, Uso1, Tmc4, Eef1b2, Jak2, Parp11, Dennd11, Gfod1, Odad1, Krt80, Setd3, Ppp1r3b, U2surp, Ralgapa2, Rangap1, Tfpi2, Trav1, Lgi4, Ntaq1, Vstm2l, Armc1,
Lgr6, Vwa2, Gucy1b1, Thbd, Dcbld1, Alkbh6, Il16, Snrpe, Palm3, Dcdc2b, Sec16a, Ctsz, Smcr8, Fdps, Arhgap23, Shbg, Kcnip3, Cd55, Trps1, Tsen15, Papss1, Septin11, Mapk9, Myo15a, Fnta,
Cpne2, Slc25a17, Crybg1, Actl6a, Mllt3, Rpl6, Card19, Thtpa, Prr5, Faiml, Creb3l1, Orai3, Bcl2l1, Oxa1l, Col4a1, Clip2, Wnt4, Pkn1, Nmb, Lpar2, Ptpro, Timm17a, Rab4b, Ube2g2, Fstl5,
H2bc22, Barx2, Rab8b, Ric8a, Sec24a, Cdc27, Yy2, Ccdc42, Zfp26, Slc25a12, Chpf2, Prdm12, Fyttd1, Ifng, Zfp280b, Tmem209, B230217C12Rik, Scarf1, Wipf3, Dnajc7, Cchcr1, Mecp2, Tff1, Shfl, Ftsj3,
Spry1, Cpxm1, Trmt9b, Limch1, Acly, Tbc1d12, Acaa1b, Nefm, Zbtb25, Foxa3, Aagab, Hsd11b2, Cenpp, Cabyr, Tmem260, Cdk14, Ptger3, Pcdhga7, Lsm1, Zfp2, Pign, Igfbp7, Lrrk2, Spata6l, Slc2a9,
Dpcd, Rnps1, Tlcd3a, Sfxn2, Asic1, Noc4l, Ech1, Vrk3, Ctbp2, Npc1, Hrh3, Ube2ql1, Cdc45, Rras2, Atm, Crlf2, Usp43, Fgf23, Sdr42e1, Slc25a33, Slfn8, Colec12, Atp6v0d1, Otop2, Guf1,
Mfrp, Dapp1, Pgap1, Cwh43, Cep97, Dpp4, Nosip, Cpne1, Tmem154, Hmgcll1, Shoc2, Rhbdl1, Ufd1, Tmem179, 2310057M21Rik, Smtnl2, Rprm, Gp1bb, Nup214, Gria3, Rnf39, Gnat1, Rfxank, Ankrd37, Myh4,
Acr, Fam76a, Llgl1, Fth1, Nipsnap1, Izumo2, Phf10, Bace2, Mapk7, Stat6, Efna4, Casp2, Bccip, Itprid2, Trim7, Zcchc24, Actr5, Or1x2, Txnrd2, Chid1, T, Mael, Klf3, Pnck, Sbk2,
Pabpn1l, Usp5, Samd14, Dusp8, Ssc4d, Chpf, Atg4a, Cxcl2, Traf3ip2, Ubap1, Gars1, Taf9b, Zfp820, Gm21958, Tbc1d10b, Vamp2, P3h4, Pinlyp, Efcab14, Rb1, Pnrc1, Mroh7, Ereg, Muc6, Osbp,
Dclre1a, Parl, Bicdl1, Tmem203, Olig1, Triqk, Smpd1, Gm10644, Spg11, Arhgef7, Prss45, Foxl1, Ndufa3, Ptma, Foxs1, Tekt3, Otx1, Ctso, Gng14, S1pr3, Sntg2, Hsp90ab1, Chic1, Dstyk, Rps4x,
Mrc2, Ell, Aurka, Perp, Rdm1, Lyzl4, Ptgfrn, Mzb1, Abhd12, Agtr1b, A230052G05Rik, Bex3, Api5, Ankdd1b, Rnf169, Cramp1, Ssr2, Trpc2, Spc24, Ak4, Romo1, Fosl2, Tgfbrap1, Coxfa4, Saal1,
Gopc, Gm21969, Gemin2, Gbp6, Hnrnpa3, Ypel3, Alg3, Adpgk, Scrt1, 4930447C04Rik, Znrf3, Dnaaf6, Fam91a1, Pdia2, Pik3ip1, Ugt1a10, 2310061I04Rik, Nktr, Gm9996, Taf1b, Wdfy1, Nubp1, Mdh2, Zfp974, 4921504E06Rik,
Sprn, Zc3hc1, Cox8a, Fance, Jam3, Fbln7, F8, Zw10, Sh3bp4, Alox12e, Insr, Nkain4, F2r, Timm22, Sh2d5, Npepps, Cym, Phb2, Mdga1, St6galnac4, Hsh2d, Slc25a39, Rph3a, Rfesd, Alox12b,
Rarres2, Fkbp1b, Ankfy1, Acbd7, Npy5r, Bend7, Pabpn1, Cldn2, Syt15, Snrpg, Trpt1, Mpdz, Tagln, Mea1, Plekhg5, Irak2, Limk2, Hadha, Ccna2, Sla, Ttc23, Mbd6, Tubgcp3, Wdfy3, Cep131,
Pdyn, Ankrd48, Dip2c, Nup42, Anxa1, Plppr5, Defb42, Grhpr, Lmf1, Derpc, Dnai1, Akr1e1, Ncln, Ripk4, Cfap36, Cdhr2, Sdc3, Zmiz1, Gnal, Slc20a1, Mthfsl, Uckl1, Zfp623, Klf17, Dlec1,
Tdrd1, Ptpn18, Gfra4, Ccdc50, Qrfpr, Iqank1, Smpd5, Elovl7, Oxsr1, Trpv3, Upp2, Tnfrsf1a, Rhbg, Fbxo36, Man2b1, Grik2, Scin, Fam234b, Fsip1, Myo1c, Msrb3, Msmo1, Slc7a10, Ihh, Cbx8,
Akr1cl, Gramd2a, Prkag2, Dpy19l2, Vwa5b1, Or4x6, Wars1, Calr, Slc35h1, Oasl2, Slc35f6, Dok5, Kcnk5, Wdr81, Fut4, Wnt8a, Orai1, Trappc4, Ptprd, Tcea1, Cbx7, Pcdha11, Parpbp, St7, Tnk2,
Rab32, Neu1, Nsmf, Pou3f2, Sidt2, Sh3bp2, Drap1, Nusap1, Zic3, Hscb, B3gat1, Grep1, Ahcyl2, Rwdd2b, Kcne1, Nprl3, Sir2l1, Aplf, Krtap19-4, Prkch, Nptx2, Scamp2, Borcs8, Wdr1, Gm9776,
Dgki, Pdpk1, Tomm20l, Nudt17, Pank2, Ccdc62, Zfp91, Nfxl1, Prkca, Ndc1, Fbxl18, Fgd5, Zfp703, Rec8, Lekr1, Gal3st1, Def8, Ldoc1, Rpl10a, Ola1, Mprip, Casr, Cdkn2d, Jph3, Zfp982,
Adamts13, Inip, Naa60, Slc12a7, Loxhd1, Arl15, Pitpnm2, Ryr1, Rem2, Knop1, Cend1, Inpp4a, Rpap2, Ufm1, Sub1, Ms4a19, Nkx2-6, Lamtor5, Prm3, Ddx11, Ncor2, Wnt3a, Apoc3, Ndrg1, Spag8,
Il13ra1, Plekhg1, Dzank1, Stox2, Sorl1, Sertm1, Parp14, Nr6a1, Micall2, Iqcb1, Lias, Rab11fip3, Fbn1, Ttc17, Phf23, Ccdc92b, Raet1e, Garre1, Psmc2, Rgs10, Hras, Prr19, Ca3, Ndufa7, Bscl2,
Zdhhc14, Slc25a13, Ifngr1, Nr1h3, Aldh3a1, Zfp12, Kptn, Igf2, Msl3l2, Serpine1, Eif4a3l1, Lin54, Gcnt2, Tmem161a, Tmem233, Marchf7, Podxl, Ints10, Prkd1, Trbj1-1, Nr4a3, Rnf227, Cebpa, Slc16a9, Irs2,
Arfgef1, Kcnj14, Cuedc1, Rnf141, Sos2, Cd24a, Utp3, Ak8, Tcaim, Rgs22, Gata4, Endod1, Tcerg1, Smu1, Arhgap35, Rdx, Sema5a, Itih1, Trex2, Slc7a15, Sec23ip, Smo, H2-Eb1, Stx1a, Xpnpep3,
Dhodh, Nkiras1, Unc13b, Ly6k, Lsm6, Myo9b, Erfe, Tmsb10, Col6a2, Baz2b, Zfyve1, Mamld1, Rhog, Pigu, Cyp2b10, Zfp105, Galt, Nt5c3, Hectd3, Kctd11, Gm9978, Tm7sf3, Lep, Enpp6, Msi1,
Rnf130, Has3, Pphln1, Atp6v1b2, Cd248, Rars1, Ankra2, Alg5, Glis1, Uba7, Alcam, Fkbp1a, Crtc3, Capn15, Pou4f3, Cage1, Tsacc, Plin3, Pgap3, Hrh1, Iscu, Atf7ip, Fkbp5, Tmem62, Tnfrsf18,
Arhgef3, Pdcd6, Gtpbp6, Nsg2, Trbv13-1, Usp46, Mindy4, Cog8, Slc18a3, Adprhl1, Tle6, Rnf166, Zfp536, Fezf1, Chmp7, Mroh2a, Mbnl3, Zfp319, Trim47, Chn1, Mblac2, Pex6, Cops9, Tango2, Steap2,
Nkapl, Pigo, Katnb1, Kif16b, Pmpcb, Aven, Sox17, Mthfr, Tmem63c, Sptssb, Meltf, Adipor2, 1810010H24Rik, Ivns1abp, Slc35b1, Riiad1, D130043K22Rik, Tprg1l, Cpsf6, 1700028K03Rik, Crat, Snai3, Wdr53, Catsperh, Tmem51,
Ireb2, Parp3, Ndufa13, Malt1, Nipal4, Epha10, Ighv10-3, Nnt, Klk4, Ss18, Rnd2, Shc1, Gfer, Phf8, Plxnd1, Synm, Rps6kl1, Wnt3, Tesmin, Acan, Dlgap4, Ydjc, Lrrc8a, Mcm3ap, Lrrc43,
Bdh1, Ndst1, Coasy, Pask, Abcf1, Cd200r3, Slc29a3, Mtg2, Ubxn2b, Poc5, F930015N05Rik, 3110070M22Rik, Kbtbd13, Tex261, Pcdh9, Fermt1, Lepr, Drc11, Podn, Dbt, Plcd1, Mtss1, Cxcl12, Tradd, Lamp2,
Mrpl32, Rgs4, Nup107, Prss12, Gtf3c6, Ubr3, Slc43a1, Myc, Tox3, Ppp1r15b, Adamts20, Gmfb, Ccdc175, Zkscan8, Chmp3, Pdp1, H1f7, Entpd7, Abhd3, Uba6, Ist1, Abi1, Ppp2cb, Kif2a, Ssbp4,
Ccdc28b, Xiap, Ccdc68, Tpgs1, 1600014C23Rik, Ets2, Atic, Psmc1, Bcas1, Pms2, Ip6k1, Ube2z, Pax1, Gm20695, H2az2, H2ax, Prkcg, Ints1, Prtn3, Cd82, Nr2c1, Eri2, Nln, Mysm1, Tmem268,
Itm2c, N4bp2, Opa1, Elovl6, Eef1g, Tmem275, Tada2a, Tent5a, Cit, Ptpdc1, Lrp1b, Emb, Rbm27, Muc20, Foxj2, Lypla1, Csrp1, Mrps2, Pou3f3, Ece2, Ubxn11, Clcn5, Ripply1, Cabcoco1, Pdia6,
Trav13-1, Cog5, Polrmt, Dcaf6, Vps28, Foxp4, Bckdhb, Mns1, Zc3hav1, Atg2b, Heatr6, Rfc5, Trim8, Mrgbp, Fndc4, Raver2, Nme1, Hspb9, Nat10, Pdrg1, Endov, Il4ra, Mecom, Myo1h, Alg1,
Slc5a2, Pigc, Helt, Syp, Selenof, Cfap58, Arhgef39, Olfml2b, Yrdc, Zfr, Sorbs1, Mrm3, Psmg3, Faah, Rdh14, Cct4, Csrp2, Gclm, Plxdc2, Epsti1, Iqcf3, Ciao2a, Haus3, Gpr85, Ctf2,
Psmd14, Doc2b, Eif2ak2, Slc36a4, Trim41, Tmem59l, Praf2, Rbm5, Wnt2b, Phrf1, Cbx4, Apaf1, H2ac20, Nme2, Cdadc1, Htr4, Nrros, Ndrg3, Tex10, Sack1f, Adnp, Slc25a30, Ppm1a, Mansc4, Bltp3a,
Pom121l12, Mink1, Dok4, Vps51, Syne4, Irx5, Rxrb, Arrdc3, Pstpip1, Ccnc, Ebf3, Zfp524, Abhd18, Fbxw5, Gpr88, Plk5, Arhgef26, Lims1, Id2, Arid4a, Cdc37, Ablim2, Pibf1, Disp3, Gpld1,
Sqstm1, Tnpo2, H2bc12, Irf3, Rela, Ctbp1, Osbpl1a, Fos, Fam20c, 6430548M08Rik, Ppp2r2a, Nit2, Srprb, Spatc1, 1810024B03Rik, Spata17, Dyrk1b, Clip3, Myo19, Garem1, Lrrc4c, Inhbb, Frzb, Huwe1, Lig1,
Dusp18, Tcof1, Grcc10, Cfap221, Ppm1k, Dnajc25, Cfap44, Lman2l, Elovl4, Mad2l1, Ecd, Pacrg, Pip5k1b, Ssb, Nucb1, Pola1, Sez6l2, Ubald2, Stra6, Tex15, Bag6, Kif23, Galnt1, Spry2, Tph1,
P2rx2, Dusp26, Pomt2, Pstk, Bpnt1, Slc5a8, Map3k7, Dennd1a, Shc2, Mdfi, Zfp568, Drg1, Siah2, Bnip3, Cspg4b, Dpysl2, Cdc37l1, Phykpl, Mymx, Upp1, Hnrnpab, Phxr2, Mkrn2, Tmbim6, Napa,
Col4a3, Msrb2, Krtap10-23, Sucla2, Fkbp6, Taf11, Dmac2l, Dgkb, Tmem229a, Adgre5, Vapa, Vmn1r4, Dnhd1, Adamts15, Garnl3, Rpgrip1, Mitd1, Ugt1a8, Cavin3, Piezo2, Zp2, Xylt2, Tigd2, Cmc2, Ptpn5,
Capns1, Ttc7b, Enah, Fn3k, Arhgap39, Itm2a, Rasal1, Gm5089, Stkld1, Sppl3, Cacna1i, Wdfy2, Stmn4, Gnpda2, Tmem176b, Matn4, Hltf, Metap2, Tmem165, Depdc7, Gm10306, Plpp5, Tmem131, Fgf16, Mus81,
Mllt11, Ywhae, Alg8, Alox5ap, Vps8, Six6, Ubr7, Bst2, Syna, Tmem65, Zmym5, Adamts19, Srpra, Dock6, Rogdi, Morf4l2, Ttc29, Ccn6, Sumo1, Myl2, Cks1b, Aplp1, Tmed10, Psmc3, Sirt6,
Prkcd, Pnma1, Cntnap4, Tjp1, Ccs, Atg4c, Otulinl, Mmp2, Slc25a23, Tnfsf12, Nudcd1, Acvr1, Prdx5, Nr2c2, Prss36, Rasgrp4, Ccdc87, Hif1an, Asgr2, Slc68a1, Syce2, Cux1, Zfp90, Hoxc10, Hcls1,
Get1, Lsp1, Tex9, Dlgap2, Dennd2c, Usp48, Cldn19, Tuba1a, Strap, Tbx4, Akap5, Iqch, Anxa9, Gas7, Nae1, Safb2, Tor3a, Dclre1c, Nrarp, Zfp653, Clec2d, Cnot7, Galk1, Kif20b, Fus,
Rtf2, Stat5a, Lime1, Pex1, Pkhd1l1, Tmem117, Ly6e, Hsph1, Pcdhgb2, Cttn, Nsrp1, Cd34, Arhgap30, Ubap2l, Vgf, Slc17a7, Kcna4, Lrrc37a, Cyp2ab1, Trip11, Pde11a, Csnk1a1, Rp2, Rinl, Ccdc154,
Rbsn, Pam, Ppfia3, Elp1, Dpy19l1, Mpo, Mrnip, Myo1d, Ip6k2, Lsm2, Nedd8, Clk4, Peli2, Paqr7, Ccno, Mrpl51, Fcho1, Golga4, B4galt6, Hoxa4, Ebf1, 4930519G04Rik, Mob3b, Rdh13, Zfp606,
Abi2, Zfp454, Cdkn2a, Xlr5c, Mrpl41, Lrrc8d, E030030I06Rik, Kif2b, Tmem128, Tdrd12, Rac3, Atp5f1c, Sh3gl3, Zfp365, Cripto, Mdc1, Cthrc1, Igflr1, Chrm1, Arl6ip1, Ubash3b, Tmprss4, Cinp, Med10, E2f7,
Gm527, Gtse1, Cant1, Mef2b, Nmu, Trim32, Grk6, Lig3, Eef1d, Lancl2, Efemp2, Nfyc, Lsm7, Foxe1, Cby1, D430019H16Rik, Ywhaz, Nos1ap, Notch1, Surf6, Shf, Paics, Aqp1, Fpgs, Tcf4,
Ccdc73, Vldlr, Tmem79, Sh3gl1, Ap1b1, Lpl, Chdh, Dab2, Abraxas2, Ilrun, Bub1, Abt1, Pcdhgc3, Ube2j2, Tmprss3, Negr1, Gm10382, Krt15, Ewsr1, Bmpr1a, Moxd1, Gpd2, Lefty1, Brd9, Maml2,
Cbx1, Nrbf2, Pcdh7, Mapkapk3, Ar, Tbpl1, Ido1, Otulin, Plbd2, Ndufab1, Bmal2, Dhx16, Phf1, Acot9, Crybg3, Chtop, Efna3, Bmp7, Exoc5, Scrn3, Bak1, Ubxn1, Plk4, Srrm3, Prkacb,
Cep164, Prima1, Crybb3, Rft1, Atp7a, 2610042L04Rik, Necab2, Sh3bgr, Naa80, Qrich1, Lamp1, 4930544L04Rik, Hbegf, Flrt3, Hnrnpr, Gas2l1, Cdh5, Ankzf1, Zmat4, Rpl11, C1qtnf3, Dpep1, Atf3, Ptp4a1, Eml6,
Ttc24, Thg1l, Cass4, Thop1, Mlh1, Runx3, Cenpq, Pdlim4, Sycp1, Gba2, Zfp787, Gpsm2, Myl6b, Ints8, Ccdc91, Arhgef18, Rab17, Ier5l, Nucb2, Zmat3, Pdxk, Rcc1, Yme1l1, Tmem63a, Sphk2,
Xrcc1, Cacna2d4, Pitrm1, D16Ertd472e, Hdgf, Tmem185a, Gm19426, Khdrbs2, Galnt11, Pals1, Mtarc2, Rpain, Txlnb, Tut4, Necab1, Gm10840, Ubr1, Mkln1, Epc1, Clec2l, Puf60, Tsc22d2, Map4k2, Mapk13, H2-T23,
Cnfn, Ano6, Dhps, Zfp316, Tsc22d1, Eno1, Rpl29, Nckap5, Terf1, Tjp3, Klf4, Rpl30, Lpcat2, Ifngr2, Lrrc2, Tex19.1, Ankle2, Tyk2, Zfp62, Wls, Sema6d, Ficd, Coro7, Fam241b, Fam181a,
Creb1, Nom1, Clu, Papola, Ppard, Wfdc12, Irf2, Zyg11a, Tpmt, Tecpr2, Jak3, Pacs1, Rad51ap2, AA474408, Erbb4, Nphs2, Rnf14, Lrcol1, Amhr2, Wdr12, Adgb, Mmel1, Atg13, Hpdl, Col15a1,
Dtnb, Gm8237, Ddx59, Sh3glb1, Rbm48, Plppr2, Nmrk1, Arhgap25, Gpx4, Coa8, Ccnd3, Gaa, Lrrc3c, Zfp579, Pus10, Aatk, Glb1l, Zfp407, Mc4r, Mmadhc, Atp5f1d, Hspa1l, Gnb2, Cspg5, Jmjd4,
Vwc2, Cd40, Casp16, Ercc1, Csf1, Arl4c, Cyrib, Zfp612, Wwtr1, Sox7, Abhd6, Chrm3, Rab22a, A430033K04Rik, Afap1, Zfp708, Celf3, Exosc7, Fam221b, Sars2, Atp7b, Map4k4, Gm12258, Rmnd5b, Rrm1,
Gnl3l, Cask, Dmtf1, Nubpl, Ppp1r3c, Itm2b, Hinfp, Zfp444, Slc18a2, Rnpepl1, Liat1, Fam25a, Mrps9, Pde4d, Ndufs6, Capn1, Rprml, Taf1a, Nuak2, Taf5l, Cemip2, Zfp511, Acrbp, Ccdc74a, Hsd17b14,
Dnaaf19, Top2a, Zfp566, Sap30l, Tpm4, Galk2, Tex14, Rad50, Tmem139, Capn3, Akirin1, Kansl1l, Anp32a, Cd27, Phlda3, Dnpep, Pigp, Zfp113, Scyl3, 1700064H15Rik, Stc1, Dlk2, Ybx3, Haus6, Xpot,
Plscr1, Cenpv, Elavl4, Jmjd7, Mknk1, Zfp296, Igfbpl1, Polr1g, Nrcam, Hbq1b, Fbxo10, Rad17, Kdm3b, Tarbp2, Degs1l, Cacna2d3, Rpp25, Brinp2, Ergic3, Map4k5, Trafd1, Lcn10, Snx29, Kcnk18, Prxl2c,
Atxn1, Mettl4, Tbc1d31, Zfp951, Glcci1, Slc16a14, H2ac22, Ppat, Amd1, Chst13, Erg28, Pggt1b, Pdcd10, Hoxc5, Gsdma3, Plekha8, Peg3, H13, Cops2, Spesp1, Elavl1, Barhl2, Itga11, Cyb5r1, Cklf,
Rasa1, Ephx4, Spock3, Ankrd13b, Zfp119b, Tmem121, Frmd7, Niban1, Ldhb, Scg5, H2ac13, Eci1, Vasn, Sox18, Pip5k1c, Spata18, Zfat, Gm10118, Lmna, Ralgapb, Meiob, Dpyd, D6Ertd527e, Gpr12, Cmip
